Disease: primary ovarian insufficiency 2B
Species: Xenopus tropicalis
Database: Alliance of Genome Resources disease annotations
Description: A primary ovarian insufficiency that has material basis in mutation in the POF1B gene.
Identifier: DOID:0080859
Synonyms: POF1B-related condition; POF2B; premature ovarian failure 2B
Parent terms: is a X-linked recessive disease; is a primary ovarian insufficiency
Evidence codes: IEA electronic annotation

Associated genes (1):
- pof1b (POF1B, actin binding protein): implicated via orthology, IEA based on POF1B (Hsa)
